Organism: Homo sapiens
Source: miEAA, miRTarBase mature

microRNAs (1):
hsa-miR-147a

microRNA set: CYP2S1
